# PMC7471622-mmc6.xlsx-up Or Down Age Toddler adult-Table S6 Lists Of Genesets Gene Categories That Were Found Up And Down Regulated During Alpha Cell Maturation

Organism: Homo sapiens
Source: Enrichr library Rummagene signatures
Set type: gene sets mined from supplementary tables of open-access papers
Resource: https://rummagene.com/

Labelled up (34):
- ADAMTS4 (ADAM metallopeptidase with thrombospondin type 1 motif 4)
- AEBP1 (AE binding protein 1)
- AHR (aryl hydrocarbon receptor)
- AMOTL1 (angiomotin like 1)
- ANXA1 (annexin A1)
- C1S (complement C1s)
- CALD1 (caldesmon 1)
- COL15A1 (collagen type XV alpha 1 chain)
- COL18A1 (collagen type XVIII alpha 1 chain)
- COL4A1 (collagen type IV alpha 1 chain)
- COL4A2 (collagen type IV alpha 2 chain)
- DIMT1 (DIM1 rRNA methyltransferase and ribosome maturation factor)
- EBF1 (EBF transcription factor 1)
- EMP1 (epithelial membrane protein 1)
- GNG11 (G protein subunit gamma 11)
- IFITM1 (interferon induced transmembrane protein 1)
- IFITM3 (interferon induced transmembrane protein 3)
- IGFBP5 (insulin like growth factor binding protein 5)
- KCNE4 (potassium voltage-gated channel subfamily E regulatory subunit 4)
- LAMA4 (laminin subunit alpha 4)
- LOXL2 (lysyl oxidase like 2)
- MSN (moesin)
- PMP22 (peripheral myelin protein 22)
- PRDM1 (PR/SET domain 1)
- PTPRE (protein tyrosine phosphatase receptor type E)
- RBMS1 (RNA binding motif single stranded interacting protein 1)
- RUNX1 (RUNX family transcription factor 1)
- SFRP2 (secreted frizzled related protein 2)
- SH3KBP1 (SH3 domain containing kinase binding protein 1)
- SPARC (secreted protein acidic and cysteine rich)
- STC1 (stanniocalcin 1)
- TFPI (tissue factor pathway inhibitor)
- TIMP3 (TIMP metallopeptidase inhibitor 3)
- TPM2 (tropomyosin 2)

Study: PMC7471622
